ranirestat
Homo sapiens, Harmonizome dataset CTD Gene-Chemical Interactions

Link: http://ctdbase.org/detail.go?type=chem&acc=C115070
Set type: chemical
Association: gene-chemical associations by manual literature curation
Measurement: association by literature curation

Genes (7):
- UGT1A1 (UDP glucuronosyltransferase family 1 member A1)
- UGT1A3 (UDP glucuronosyltransferase family 1 member A3)
- UGT1A4 (UDP glucuronosyltransferase family 1 member A4)
- UGT1A9 (UDP glucuronosyltransferase family 1 member A9)
- UGT2B15 (UDP glucuronosyltransferase family 2 member B15)
- UGT2B4 (UDP glucuronosyltransferase family 2 member B4)
- UGT2B7 (UDP glucuronosyltransferase family 2 member B7)
